GO term: positive regulation of protein import into chloroplast stroma
Species: Arabidopsis thaliana
Database: Gene Ontology annotations
Description: Any process that activates or increases the frequency, rate or extent of protein import into chloroplast stroma.
Identifier: GO:1904216
Synonyms: positive regulation of chloroplast stroma protein import; positive regulation of protein transport into chloroplast stroma; up regulation of chloroplast stroma protein import; up regulation of protein import into chloroplast stroma; up regulation of protein transport into chloroplast stroma; up-regulation of chloroplast stroma protein import
Parent terms: is a positive regulation of transmembrane transport; is a positive regulation of protein transport; is a regulation of protein import into chloroplast stroma
Regulates: positively regulates protein import into chloroplast stroma
Aspect: biological process
Evidence codes: IBA biological aspect of ancestor; IMP mutant phenotype

Genes annotated directly (4):
- CDF1: acts upstream of or within, IMP PMID:25901327 | involved in, IBA
- AT4G32250 (Protein kinase superfamily protein): acts upstream of or within, IMP PMID:28283569
- AT2G20920 (chaperone (DUF3353)): involved in, IBA
- CJD1 (Chloroplast J-like domain 1): involved in, IBA
